metanephric loop of Henle development
Rattus norvegicus, Gene Ontology annotations

The process whose specific outcome is the progression of the metanephric loop of Henle over time, from its formation to the mature structure. The metanephric loop of Henle is a metanephric nephron tubule that connects the proximal convoluted tubule to the distal convoluted tubule in the metanephros.

Identifier: GO:0072236
Synonyms: metanephric intermediate tubule development
Parent terms: is a loop of Henle development; is a metanephric nephron tubule development
Child terms with annotated genes: metanephric ascending thin limb development (3); metanephric descending thin limb development (1)
Aspect: biological process
Evidence codes: ISO sequence orthology; ISS sequence or structural similarity

Genes annotated directly (2):
- Wnt7b (Wnt family member 7B): acts upstream of or within, ISO
- Pou3f3 (POU class 3 homeobox 3): involved in, ISS; ISO

Further genes annotated to more specific terms (3):
- Pkd1 (polycystin 1, transient receptor potential channel interacting)
- Umod (uromodulin)
- Aqp1 (aquaporin 1)
